microRNA set: positive regulation of response to endoplasmic reticulum stress (GO:1905898)
Species: Homo sapiens
Database: miEAA, GO Annotations indirect mature

microRNAs (1):
- hsa-miR-18a-5p
